# autosomal dominant nonsyndromic deafness 77

Organism: Homo sapiens
Source: Rat Genome Database disease ontology annotations
Evidence codes: IAGP association of genotype and phenotype

An autosomal dominant nonsyndromic deafness that has material basis in heterozygous mutation in the ABCC1 gene on chromosome 16p13.11.

Genes annotated directly (1):
- ABCC1 (ATP binding cassette subfamily C member 1 (ABCC1 blood group)): IAGP from ClinVar; IAGP from OMIM

Identifier: DOID:0112168
Synonyms: ABCC1-RELATED CONDITION; autosomal dominant deafness 77; DFNA77; HEARING LOSS, AUTOSOMAL DOMINANT 77
Parent terms: is a autosomal dominant nonsyndromic deafness
